# FZD5

Organism: Homo sapiens
Source: miEAA, NPInter mature

microRNAs (16):
hsa-miR-191-3p hsa-miR-3065-3p hsa-miR-744-3p hsa-miR-34b-3p hsa-miR-23a-3p hsa-miR-212-3p hsa-miR-449c-3p hsa-miR-296-3p hsa-miR-149-3p hsa-miR-330-3p hsa-miR-29a-3p hsa-miR-29b-2-5p hsa-miR-29c-3p hsa-miR-23b-3p hsa-miR-491-3p hsa-miR-583
